GO term: transport vesicle membrane
Species: Danio rerio
Database: Gene Ontology annotations
Description: The lipid bilayer surrounding a transport vesicle.
Identifier: GO:0030658
Synonyms: constitutive secretory pathway transport vesicle membrane
Parent terms: is a cytoplasmic vesicle membrane; is a bounding membrane of organelle; part of transport vesicle
Child terms with annotated genes: ER to Golgi transport vesicle membrane (19); trans-Golgi network transport vesicle membrane (10); exocytic vesicle membrane (51)
Aspect: cellular component
Evidence codes: IEA electronic annotation

Genes annotated directly: located in, IEA (30):
- cdc50aa (cell division cycle 50 P4-ATPase accessory subunit Aa)
- cdc50ab (cell division cycle 50 P4-ATPase accessory subunit Ab)
- ece2b (endothelin converting enzyme 2b)
- itpr1a (inositol 1,4,5-trisphosphate receptor, type 1a)
- itpr1b (inositol 1,4,5-trisphosphate receptor, type 1b)
- itpr2 (inositol 1,4,5-trisphosphate receptor, type 2)
- itpr3 (inositol 1,4,5-trisphosphate receptor, type 3)
- kif1aa (kinesin family member 1Aa)
- kif1ab (kinesin family member 1Ab)
- kif1b (kinesin family member 1B)
- pam (peptidylglycine alpha-amidating monooxygenase)
- ptprn2 (protein tyrosine phosphatase receptor type N2)
- ptprna (protein tyrosine phosphatase receptor type Na)
- ptprnb (protein tyrosine phosphatase receptor type Nb)
- rph3aa (rabphilin 3A homolog (mouse), a)
- scg3 (secretogranin III)
- si:ch1073-513e17.1 (si:ch1073-513e17.1)
- slc17a5 (solute carrier family 17 member 5)
- slc30a5 (solute carrier family 30 member 5)
- slc30a8 (solute carrier family 30 member 8)
- sntb2 (syntrophin, beta 2)
- sorl1 (sortilin-related receptor, L(DLR class) A repeats containing)
- spred2a (sprouty related EVH1 domain containing 2a)
- spred2b (sprouty related EVH1 domain containing 2b)
- syt10 (synaptotagmin X)
- syt3 (synaptotagmin III)
- syt6a (synaptotagmin VIa)
- syt6b (synaptotagmin VIb)
- syt9a (synaptotagmin IXa)
- vamp7 (vesicle associated membrane protein 7)

Further genes annotated to more specific terms (77):
vti1a, sec23a, tmed7, slc17a7b, mctp1a, aftpha, borcs5, sec23b, ap1s3a, cltcb, tmem163b, otofb, klhl12, syt2a, svopa, stx1a, mctp2a, scamp5b, scamp5a, syn1, sec31a, dtnbp1a, sec22ba, sv2bb, scap,
atp6v0ca, atp6v1g1, sypb, si:dkey-9k7.3, ap1g2, cltb, atp6ap2, sec22bb, syt8, cltca, ap1m1, syn2a, syt13, syt7b, slc18a3a, slc18b1, sv2ca, slc17a6a, dnm1l, slc30a2, pef1, syt5b, phaf1, sec24d, vma21,
sv2a, slc17a8, slc18a3b, sec24c, slc18a2, syt1a, sec24a, syt7a, syt2b, sec16a, sypl1, sec31b, sypl2b, sypa, otofa, slc17a6b, atp6v0a1b, lamp5, sec24b, rph3ab, ptprda, sypl2a, syn2b, cltcl1, tmem163a,
syt5a, snapin
